Organism: Homo sapiens
Source: Enrichr library Rare Diseases GeneRIF ARCHS4 Predictions
Set type: genes associated with a disease
Resource: https://www.ncbi.nlm.nih.gov/gene/about-generif

Genes (200):
NCF1, SBNO2, RPS6KA1, GRINA, CTSH, UNC93B1, NCF2, CYTH1, GMIP, TBXAS1, CYTH4, PLEKHO1, RIN3, TPP1, SOCS3, GPR84, SIRPA, CD274, HLA-DRB1, FGR, PSAP, LILRB3, ARRB2, GRAMD1A, TYMP,
FMNL1, CSF1R, ITGAX, FURIN, FCGRT, CTSS, SRC, METRNL, LGALS9, NCF1B, C1QC, SLC15A3, PTAFR, RAB7B, PIM3, TICAM1, TNFRSF14, NOD2, TRAF1, TNFRSF1A, ADGRE2, C5AR1, EHBP1L1, THEMIS2, PIK3AP1,
TCIRG1, OGFR, HLA-B, AOAH, TGFB1, STAT6, IFI30, LCP2, ARHGAP31, HCLS1, TNIP1, TFEB, CD163, GBP2, CD53, EMILIN2, OSCAR, TLR8, NPL, ADPRH, MYO9B, NUCB1, NCF1C, EHD1, EFHD2,
PLEKHO2, RHOG, ADORA2A, LAMP1, HELZ2, RAPGEF1, TLR2, TBC1D2B, CD4, ELL, SQOR, NADK, PLEKHM2, HLA-E, HCK, CD68, SIGLEC1, C1QA, MOB3C, BCL3, FTL, IER3, NCKAP1L, TLR4, TMBIM1,
TNFRSF1B, HK3, APOBR, TNFAIP2, MYO1G, GRN, NFKB1, TOM1, MAN2B1, MAPKAPK2, WAS, FERMT3, PLAUR, SIGLEC9, GNAI2, AMPD3, MX2, IFNGR2, NINJ1, ADA2, ACSL1, CCRL2, LCP1, PARP12, CAPG,
LAPTM5, TAP1, NFKBIE, PILRA, STK40, PARP10, CTSB, STAT5A, LILRB1, MGAT1, PIK3R5, ELF4, AP5B1, DRAM1, PML, IL4R, SLC2A6, ARHGEF2, TYROBP, LYN, VAV1, PTPN6, SPI1, CD86, FCER1G,
CAPZB, ALOX5, SLAMF7, PFKFB3, IL10RA, SECTM1, CYBA, ARAP1, MSC, DHX58, SPHK1, MAP2K3, RELB, FOSL2, CTSZ, C3AR1, ANXA11, CCR5, CCR1, LILRB2, ADAM8, RNF19B, CYBB, STX11, HLA-A,
TLN1, ZC3H12A, IRF5, ARHGAP30, CD14, TMEM127, VASP, SLC43A2, LITAF, PPM1M, TRIM25, MVP, CEBPB, LILRB4, LRP10, PPP1R18, STXBP2, NFKB2, GPSM3, CD40, ICAM1, ZYX, PRKCD, RAB35, MMP19

Set: Diffuse scleroderma
